PMC10361908-10120 2023 1395 MOESM8 ESM.pdf-28-ENSG00000169740 ZNF32
Homo sapiens, Enrichr library Rummagene transcription factors

Study: PMC10361908
Set type: gene sets mined from supplementary tables of open-access papers
Resource: https://rummagene.com/

Genes (46):
ABCA1, ARL5B, ATP11A, BAMBI, CAMK2N1, CEP68, CKAP4, CSGALNACT2, CUBN, FAM120C, FBLIM1, FOXD4, FOXD4L1, FOXD4L3, FOXD4L4, FOXD4L5, FOXD4L6, HES2, HLA-DMA, IGFL2, IGFL3, IGFL4, KCNAB2, KIAA1217, KLF12,
KLF4, NMT2, NSUN6, PALM2AKAP2, RGP1, RPP38, SLC39A12, SMIM5, SP5, STAM, SVEP1, SYK, TMEM236, TNFRSF9, TP53INP2, TRDMT1, YIF1A, ZBTB12, ZKSCAN3, ZKSCAN4, ZNF239
